tRNA-5-taurinomethyluridine 2-sulfurtransferase activity
Canis lupus familiaris, Gene Ontology annotations

Catalysis of 5-taurinomethyluridine in tRNA + a [protein]-S-sulfanylcysteine + ATP + a reduced electron acceptor = a 5-taurinomethyl-2-thiouridine in tRNA + a [protein]-L-cysteine + AMP + an oxidized electron acceptor + diphosphate + H+.

Identifier: GO:0061708
Parent terms: is a sulfurtransferase activity; is a catalytic activity, acting on a tRNA
Aspect: molecular function
Evidence codes: IEA electronic annotation

Genes annotated directly (1):
- TRMU (tRNA mitochondrial 2-thiouridylase): enables, IEA
